Organism: Homo sapiens
Source: Harmonizome dataset HPO Gene-Disease Associations
Set type: phenotype
Association: gene-phenotype associations by mapping disease genes to disease phenotypes
Measurement: association by data aggregation

Genes (68):
- TCTN1 (tectonic family member 1)
- TREX1 (three prime repair exonuclease 1)
- HSD17B4 (hydroxysteroid 17-beta dehydrogenase 4)
- TMEM67 (transmembrane protein 67)
- SETX (senataxin)
- ZC4H2 (zinc finger C4H2-type containing)
- CRKL (CRK like proto-oncogene, adaptor protein)
- FOXP2 (forkhead box P2)
- PIK3R5 (phosphoinositide-3-kinase regulatory subunit 5)
- PANK2 (pantothenate kinase 2)
- DLAT (dihydrolipoamide S-acetyltransferase)
- PDE6D (phosphodiesterase 6D)
- ATP1A2 (ATPase Na+/K+ transporting subunit alpha 2)
- LAMA1 (laminin subunit alpha 1)
- RPGRIP1L (RPGRIP1 like)
- TCTN3 (tectonic family member 3)
- GRIN2A (glutamate ionotropic receptor NMDA type subunit 2A)
- CLPP (caseinolytic mitochondrial matrix peptidase proteolytic subunit)
- TCTN2 (tectonic family member 2)
- AARS2 (alanyl-tRNA synthetase 2, mitochondrial)
- CSF1R (colony stimulating factor 1 receptor)
- FOXG1 (forkhead box G1)
- ARL13B (ARF like GTPase 13B)
- BCR (BCR activator of RhoGEF and GTPase)
- PSEN1 (presenilin 1)
- INPP5E (inositol polyphosphate-5-phosphatase E)
- CC2D2A (coiled-coil and C2 domain containing 2A)
- CPLANE1 (ciliogenesis and planar polarity effector complex subunit 1)
- ZNF592 (zinc finger protein 592)
- AFG3L2 (AFG3 like matrix AAA peptidase subunit 2)
- KIF7 (kinesin family member 7)
- ATXN2 (ataxin 2)
- TYROBP (transmembrane immune signaling adaptor TYROBP)
- SYNJ1 (synaptojanin 1)
- GRN (granulin precursor)
- IFT172 (intraflagellar transport 172)
- TREM2 (triggering receptor expressed on myeloid cells 2)
- APTX (aprataxin)
- TMEM237 (transmembrane protein 237)
- OFD1 (OFD1 centriole and centriolar satellite protein)
- PRNP (prion protein (Kanno blood group))
- TMEM216 (transmembrane protein 216)
- AHI1 (Abelson helper integration site 1)
- EXOSC3 (exosome component 3)
- MKS1 (MKS transition zone complex subunit 1)
- SRPX2 (sushi repeat containing protein X-linked 2)
- SPR (sepiapterin reductase)
- C9orf72 (C9orf72-SMCR8 complex subunit)
- HARS2 (histidyl-tRNA synthetase 2, mitochondrial)
- MAPT (microtubule associated protein tau)
- MRE11 (MRE11 double strand break repair nuclease)
- TMEM231 (transmembrane protein 231)
- TTC19 (tetratricopeptide repeat domain 19)
- TMEM138 (transmembrane protein 138)
- GBA1 (glucosylceramidase beta 1)
- TBP (TATA-box binding protein)
- CEP290 (centrosomal protein 290)
- CSPP1 (centrosome and spindle pole associated protein 1)
- NHLRC1 (NHL repeat containing E3 ubiquitin protein ligase 1)
- EPM2A (EPM2A glucan phosphatase, laforin)
- LARS2 (leucyl-tRNA synthetase 2, mitochondrial)
- BRAF (B-Raf proto-oncogene, serine/threonine kinase)
- B9D1 (B9 domain containing 1)
- NPHP1 (nephrocystin 1)
- MECP2 (methyl-CpG binding protein 2)
- SPG21 (SPG21 abhydrolase domain containing, maspardin)
- CEP41 (centrosomal protein 41)
- MAPK1 (mitogen-activated protein kinase 1)

Gene set: apraxia
An agnosia that is a loss of the ability to map out physical actions in order to repeat them in functional activities. (Human Disease Ontology, DOID_0060135)
Link: http://compbio.charite.de/hpoweb/showterm?id=HP:0002186
